cytochrome-c oxidase activity
Macaca mulatta, Gene Ontology annotations

Catalysis of the reaction: 4 Fe(II)-[cytochrome c] + O2 + 8 H+(in) = 4 Fe(III)-[cytochrome c] + 2 H2O + 4 H+(out).

Identifier: GO:0004129
Synonyms: cytochrome c oxidase activity
Parent terms: is a electron transfer activity; is a proton transmembrane transporter activity; is a oxidoreduction-driven active transmembrane transporter activity; is a oxidoreductase activity, acting on a heme group of donors; is a active monoatomic ion transmembrane transporter activity
Aspect: molecular function
Evidence codes: IBA biological aspect of ancestor; IEA electronic annotation; ISS sequence or structural similarity

Genes annotated directly (6):
- COX1 (cytochrome c oxidase subunit I): contributes to, IBA; IEA | enables, IEA
- COX2 (cytochrome c oxidase subunit II): contributes to, IBA; IEA | enables, IEA
- COX3 (cytochrome c oxidase subunit III): contributes to, IBA | enables, IEA
- COX7A1 (cytochrome c oxidase subunit 7A1): contributes to, IEA
- MT-CO2: contributes to, IBA; ISS | enables, IEA; ISS
- SURF1 (SURF1 cytochrome c oxidase assembly factor): enables, IEA
